Xanthomonas oryzae pv. oryzae MAFF 311018: curated Gene Ontology annotations
Source: UniProt-GOA
Evidence codes: IDA direct assay; ISS sequence or structural similarity

DNA binding (molecular function, GO:0003677)
- clp (CRP-like protein Clp): enables, ISS

DNA-binding transcription factor activity (molecular function, GO:0003700)
- clp: enables, ISS

L-tryptophan 2,3-dioxygenase activity (molecular function, GO:0004833)
- kynA (Tryptophan 2,3-dioxygenase): enables, ISS

cyclic-di-GMP binding (molecular function, GO:0035438)
- clp: enables, ISS

enoyl-[acyl-carrier-protein] reductase (NADH) activity (molecular function, GO:0004318)
- fabV (Enoyl-[acyl-carrier-protein] reductase [NADH]): enables, IDA PMID:22039545

heme binding (molecular function, GO:0020037)
- kynA: enables, ISS

protein dimerization activity (molecular function, GO:0046983)
- clp: enables, ISS

protein homodimerization activity (molecular function, GO:0042803)
- hemF (Oxygen-dependent coproporphyrinogen-III oxidase): enables, ISS

trans-2-enoyl-CoA reductase (NADH) activity (molecular function, GO:0050343)
- fabV: enables, IDA PMID:22039545

transaldolase activity (molecular function, GO:0004801)
- tal (Transaldolase): enables, ISS

fatty acid biosynthetic process (biological process, GO:0006633)
- fabV: involved in, IDA PMID:22039545

regulation of DNA-templated transcription (biological process, GO:0006355)
- clp: involved in, ISS
